Organism: Rattus norvegicus
Source: Alliance of Genome Resources disease annotations
Evidence codes: IEA electronic annotation

Associated genes (1):
- Axin1 (axin 1): implicated via orthology, IEA based on AXIN1 (Hsa)

Further genes annotated to more specific terms (2):
- Sost (sclerostin)
- Tmem53 (transmembrane protein 53)

Disease: craniodiaphyseal dysplasia
An osteosclerosis that results in increased calcium concentration located in skull which decreases the size of cranium foramina and cervical spinal canal.
Identifier: DOID:0080032
Parent terms: is a osteosclerosis; is a Craniofacial Abnormalities
Child terms with annotated genes: autosomal dominant craniodiaphyseal dysplasia (1); craniotubular dysplasia Ikegawa type (1)
